Tlx3 (T cell leukemia, homeobox 3)
Mus musculus, RegNetwork

Targets (35):
- Abtb1 (ankyrin repeat and BTB domain containing 1)
- Ankrd6 (ankyrin repeat domain 6)
- Ar (androgen receptor)
- Brip1 (BRCA1 interacting protein C-terminal helicase 1)
- Cnot8 (CCR4-NOT transcription complex, subunit 8)
- Dek (DEK proto-oncogene)
- Eya3 (EYA transcriptional coactivator and phosphatase 3)
- Foxn2 (forkhead box N2)
- Gtf2e2 (general transcription factor II E, polypeptide 2 (beta subunit))
- Gtf2h1 (general transcription factor II H, polypeptide 1)
- Hif1a (hypoxia inducible factor 1, alpha subunit)
- Hnf4g (hepatocyte nuclear factor 4, gamma)
- Hsbp1 (heat shock factor binding protein 1)
- Id1 (inhibitor of DNA binding 1, HLH protein)
- Irf4 (interferon regulatory factor 4)
- Med31 (mediator complex subunit 31)
- Nkx2-2 (NK2 homeobox 2)
- Otx2 (orthodenticle homeobox 2)
- Pbx2 (pre B cell leukemia homeobox 2)
- Per1 (period circadian clock 1)
- Rbl1 (RB transcriptional corepressor like 1)
- Rbpjl (recombination signal binding protein for immunoglobulin kappa J region-like)
- Rel (Rel proto-oncogene, NFKB subunit)
- Sirt2 (sirtuin 2)
- Smad4 (SMAD family member 4)
- Smarce1 (SWI/SNF related BAF chromatin remodeling complex subunit E1)
- Tac1 (tachykinin 1)
- Tbx15 (T-box 15)
- Tbx18 (T-box18)
- Tbx21 (T-box 21)
- Tfdp2 (transcription factor Dp 2)
- Tgfb1i1 (transforming growth factor beta 1 induced transcript 1)
- Tle6 (transducin-like enhancer of split 6)
- Trps1 (transcriptional repressor GATA binding 1)
- Tsc22d4 (Tsc22 domain family, member 4)
